Organism: Homo sapiens
Source: Human Phenotype Ontology gene annotations

Genes with this phenotype in their diseases (2):
- CCN6 (cellular communication network factor 6): Progressive pseudorheumatoid dysplasia (ORPHA:1159)
- PLCG1 (phospholipase C gamma 1): immune dysregulation, autoimmunity, and autoinflammation (OMIM:620514, 1/1)

Genes in whose patients this phenotype was looked for and not seen (2):
- IRF4 (interferon regulatory factor 4): immunodeficiency 131 (OMIM:621097, 0/1)
- OAS2 (2'-5'-oligoadenylate synthetase 2): autoimmune interstitial lung, joint, and kidney disease (OMIM:621409, 0/1)

Further genes annotated to more specific terms (91):
ADA2, AK2, AP1S3, ARPC1B, ARPC5, C1QB, C2orf69, C4A, CARD10, CASR, CCR1, CD244, CIITA, COPA, CPA1, CTLA4, CTRC, DCLRE1C, DEF6, ELF4, ERAP1, FAS, HLA-B, HLA-DPA1, HLA-DPB1,
HLA-DRB1, HMOX1, IFNGR1, IL10, IL12A, IL12A-AS1, IL12B, IL1RN, IL23R, IL36RN, IL37, IL6, IL6R, IL6ST, ITGB2, ITK, KLRC4, LACC1, LMNA, LYN, MAN2B2, MEFV, MIF, MLX, MVK,
NAXD, NCF4, NFKBIL1, NLRC4, NLRP1, NLRP12, NLRP3, OTULIN, P4HA2, PLD4, POMP, PRKCD, PRSS1, PRSS2, PRTN3, PSMB8, PSMB9, PSTPIP1, PTPN22, PTPN6, RAG1, RAG2, RFC4, RNF31, SH2D1A,
SLC22A4, STAT4, STING1, SYK, TBK1, TICAM1, TLR3, TLR4, TNFRSF1A, TRAF3, TRPV6, UBA1, UBAC2, UNC93B1, XIAP, ZNFX1

Phenotype: Abnormal circulating C-reactive protein concentration
Any deviation from the normal concentration of C-reactive protein in the blood circulation.
Identifier: HP:0032436
Synonyms: Abnormal C-reactive protein level
Parent terms: is a Abnormal circulating protein concentration
Child terms with annotated genes: Elevated circulating C-reactive protein concentration (90); Decreased circulating C-reactive protein concentration (1)
